Organism: Homo sapiens
Source: Harmonizome dataset GeneSigDB Published Gene Signatures
Set type: PubMedID
Association: gene-PubMedID associations by PubMedID of publication reporting gene signature
Measurement: association by data aggregation

Genes (13):
- AREG (amphiregulin)
- ARTN (artemin)
- BMP2 (bone morphogenetic protein 2)
- CLCF1 (cardiotrophin like cytokine factor 1)
- GDF15 (growth differentiation factor 15)
- GFER (growth factor, augmenter of liver regeneration)
- HDGF (heparin binding growth factor)
- IGFBP4 (insulin like growth factor binding protein 4)
- IGFL1 (IGF like family member 1)
- NTF4 (neurotrophin 4)
- PGF (placental growth factor)
- PPBP (pro-platelet basic protein)
- RAB4B (RAB4B, member RAS oncogene family)

Gene list: 17638893-SuppTable4
Study: PMID:17638893
Link: http://genesigdb.org/genesigdb/signaturedetail.jsp?signatureId=17638893-SuppTable4
